# positive regulation of CD4-positive, CD25-positive, alpha-beta regulatory T cell differentiation

Organism: Bos taurus
Source: Gene Ontology annotations
Aspect: biological process
Evidence codes: IEA electronic annotation

Any process that activates or increases the frequency, rate or extent of differentiation of CD4-positive, CD25-positive, alpha-beta regulatory T cells.

Genes annotated directly (1):
- BOLA-DRA (major histocompatibility complex, class II, DR alpha): involved in, IEA

Identifier: GO:0032831
Synonyms: positive regulation of CD4-positive, CD25-positive, alpha-beta regulatory T lymphocyte differentiation; positive regulation of CD4-positive, CD25-positive, alpha-beta regulatory T-cell differentiation; positive regulation of CD4-positive, CD25-positive, alpha-beta regulatory T-lymphocyte differentiation; up regulation of CD4-positive, CD25-positive, alpha-beta regulatory T cell differentiation; up-regulation of CD4-positive, CD25-positive, alpha-beta regulatory T cell differentiation; upregulation of CD4-positive, CD25-positive, alpha-beta regulatory T cell differentiation
Parent terms: is a regulation of CD4-positive, CD25-positive, alpha-beta regulatory T cell differentiation; is a positive regulation of CD4-positive, alpha-beta T cell differentiation; is a positive regulation of regulatory T cell differentiation
Regulates: positively regulates CD4-positive, CD25-positive, alpha-beta regulatory T cell differentiation
